Organism: Homo sapiens
Source: miEAA, TransmiR Transcription factors precursor

microRNAs (196):
hsa-mir-647 hsa-mir-589 hsa-mir-5587 hsa-mir-548aw hsa-mir-4695 hsa-mir-6855 hsa-mir-3928 hsa-mir-548e hsa-mir-6849 hsa-mir-6793 hsa-mir-611 hsa-mir-21 hsa-mir-6797 hsa-mir-4690 hsa-mir-7974 hsa-mir-3176 hsa-mir-6873 hsa-mir-6133 hsa-mir-7110 hsa-mir-4448 hsa-mir-3655 hsa-mir-4793 hsa-mir-5004 hsa-mir-1914 hsa-mir-4677
hsa-mir-5090 hsa-mir-1243 hsa-mir-3692 hsa-mir-7108 hsa-mir-4738 hsa-mir-4727 hsa-mir-103a-1 hsa-mir-32 hsa-mir-1470 hsa-mir-4745 hsa-mir-562 hsa-mir-3192 hsa-mir-4295 hsa-mir-638 hsa-mir-10398 hsa-mir-7705 hsa-mir-6755 hsa-mir-939 hsa-mir-6751 hsa-mir-6758 hsa-mir-922 hsa-mir-555 hsa-mir-5009 hsa-mir-4664 hsa-mir-6799
hsa-mir-339 hsa-mir-6806 hsa-mir-2861 hsa-mir-6848 hsa-mir-3202-1 hsa-mir-3165 hsa-mir-1288 hsa-mir-6125 hsa-mir-6878 hsa-mir-580 hsa-mir-4433b hsa-mir-1285-1 hsa-mir-4440 hsa-mir-6515 hsa-mir-10396a hsa-mir-4681 hsa-mir-3130-2 hsa-mir-1183 hsa-mir-12136 hsa-mir-95 hsa-mir-6752 hsa-mir-4706 hsa-mir-937 hsa-mir-4434 hsa-mir-628
hsa-mir-6776 hsa-mir-1244-1 hsa-mir-4651 hsa-mir-3677 hsa-mir-3941 hsa-mir-3124 hsa-mir-1302-10 hsa-mir-6862-2 hsa-mir-5584 hsa-mir-3691 hsa-mir-6877 hsa-mir-128-1 hsa-mir-935 hsa-mir-6505 hsa-mir-3942 hsa-mir-3648-2 hsa-mir-3157 hsa-mir-4666b hsa-mir-659 hsa-mir-1255b-2 hsa-mir-6850 hsa-mir-146b hsa-mir-7106 hsa-mir-4749 hsa-mir-4728
hsa-mir-548al hsa-mir-1292 hsa-mir-6859-3 hsa-mir-1234 hsa-mir-6847 hsa-mir-579 hsa-mir-3654 hsa-mir-12126 hsa-mir-8082 hsa-mir-139 hsa-mir-3160-1 hsa-mir-6884 hsa-mir-7150 hsa-mir-4750 hsa-mir-4638 hsa-mir-2467 hsa-mir-601 hsa-mir-1322 hsa-mir-5001 hsa-mir-4721 hsa-mir-3960 hsa-mir-6869 hsa-mir-12119 hsa-mir-505 hsa-mir-5692c-2
hsa-mir-3917 hsa-mir-5091 hsa-mir-6803 hsa-mir-6810 hsa-mir-320a hsa-mir-6804 hsa-mir-4753 hsa-mir-4441 hsa-mir-940 hsa-mir-644a hsa-mir-5706 hsa-mir-22 hsa-mir-6802 hsa-mir-5088 hsa-mir-4786 hsa-mir-3611 hsa-mir-6816 hsa-mir-3158-1 hsa-mir-4485 hsa-mir-4743 hsa-mir-1226 hsa-mir-943 hsa-mir-663a hsa-mir-4779 hsa-mir-4519
hsa-mir-6889 hsa-mir-4723 hsa-mir-548bb hsa-mir-4663 hsa-mir-4517 hsa-mir-6769a hsa-mir-4754 hsa-mir-6516 hsa-mir-6853 hsa-mir-3139 hsa-mir-6785 hsa-mir-3652 hsa-mir-6852 hsa-mir-1271 hsa-mir-6791 hsa-mir-5089 hsa-mir-6766 hsa-mir-6842 hsa-mir-1236 hsa-mir-6800 hsa-mir-361 hsa-mir-6851 hsa-mir-6862-1 hsa-mir-4657 hsa-mir-8072
hsa-mir-4748 hsa-mir-6834 hsa-mir-4730 hsa-mir-5697 hsa-mir-1909 hsa-mir-1290 hsa-mir-636 hsa-mir-6796 hsa-mir-5094 hsa-mir-5187 hsa-mir-8075 hsa-mir-4781 hsa-mir-658 hsa-mir-548ar hsa-mir-4508 hsa-mir-10394 hsa-mir-1289-1 hsa-mir-4744 hsa-mir-10395 hsa-mir-5087 hsa-mir-4467

microRNA set: SIX5
